# spinal cord development (GO:0021510)

Organism: Rattus norvegicus
Source: miEAA, GO Annotations indirect mature

microRNAs (3):
rno-miR-132-3p, rno-miR-139-5p, rno-miR-34a-3p
